Organism: Arabidopsis thaliana
Source: Gene Ontology annotations
Aspect: biological process
Evidence codes: IMP mutant phenotype

Genes annotated directly (1):
- AT4G32700 (MUS308 and mammalian DNA polymerase-like protein): involved in, IMP PMID:16517762

Further genes annotated to more specific terms (22):
- AT1G77620 (P-loop containing nucleoside triphosphate hydrolases superfamily protein)
- AT2G40430 (Nop53 protein)
- AT3G02860 (zinc ion binding protein)
- AT5G52950 (LIM domain protein)
- AT5G63690 (Nucleic acid-binding, OB-fold-like protein)
- ATRAD17 (RADIATION SENSITIVE 17)
- BARD1 (breast cancer associated RING 1)
- BRCA1 (breast cancer susceptibility1)
- CDKB2;1 (cyclin-dependent kinase B2;1)
- CDKB2;2 (cyclin-dependent kinase B2;2)
- COP13 (Proteasome component (PCI) domain protein)
- COP8 (Proteasome component (PCI) domain protein)
- CSN5A (COP9 signalosome 5A)
- CSN5B (COP9-signalosome 5B)
- CYC3B (mitotic-like cyclin 3B from Arabidopsi)
- CYCA2;3 (CYCLIN A2;3)
- CYCA2;4 (Cyclin A2;4)
- HUB1 (histone mono-ubiquitination 1)
- MRE11 (DNA repair and meiosis protein (Mre11))
- NBS1 (nijmegen breakage syndrome 1)
- SUV2 (protein dimerization)
- WEE1 (WEE1-like kinase)

GO term: regulation of cell cycle G2/M phase transition
Any signaling pathway that modulates the activity of a cell cycle cyclin-dependent protein kinase to modulate the switch from G2 phase to M phase of the cell cycle.
Identifier: GO:1902749
Parent terms: is a regulation of cell cycle phase transition
Regulates: regulates cell cycle G2/M phase transition
Child terms with annotated genes: regulation of G2/M transition of mitotic cell cycle (20); negative regulation of cell cycle G2/M phase transition (10); positive regulation of cell cycle G2/M phase transition (6)
